Organism: Xenopus laevis
Source: Alliance of Genome Resources disease annotations
Evidence codes: IEA electronic annotation

Associated genes (2):
- strada.L (STE20-related kinase adaptor alpha L homeolog): implicated via orthology, IEA based on STRADA (Hsa)
- strada.S (STE20-related kinase adaptor alpha S homeolog): implicated via orthology, IEA based on STRADA (Hsa)

Disease: polyhydramnios, megalencephaly, and symptomatic epilepsy
A syndrome characterized by polyhydramnios, distinctive craniofacial features, infantile-onset epilepsy, hypotonia, macrocephaly, and global developmental delay that has material basis in homozygous mutation in the STRADA gene on chromosome 17q23.3.
Identifier: DOID:0070511
Synonyms: PMSE; PMSE syndrome; Pretzel syndrome
Parent terms: is a autosomal recessive disease; is a epilepsy; is a syndrome; is a polyhydramnios; is a Macrocephaly; is a Psychomotor Disorders
